# compartment pattern specification (GO:0007386)

Organism: Drosophila melanogaster
Source: FlyEnrichr library GO Biological Process 2018
Set type: genes annotated to a Gene Ontology biological process

Genes (9):
- ct (cut)
- en (engrailed)
- ena (enabled)
- hh (hedgehog)
- inv (invected)
- N (Notch)
- sqa (spaghetti-squash activator)
- sqh (spaghetti squash)
- zip (zipper)
